# purine nucleobase catabolic process

Organism: Aspergillus nidulans FGSC A4
Source: Gene Ontology annotations
Aspect: biological process
Evidence codes: IBA biological aspect of ancestor; IDA direct assay; IEA electronic annotation; IEP expression pattern; IMP mutant phenotype

The chemical reactions and pathways resulting in the breakdown of purine nucleobases, one of the two classes of nitrogen-containing ring compounds found in DNA and RNA, which include adenine and guanine.

Genes annotated directly (5):
- aah1 (adenine deaminase nadA): acts upstream of or within, IEP PMID:18055231
- ANIA_04603 (allantoinase alX): involved in, IBA | acts upstream of or within, IMP PMID:21419234; IMP PMID:5680610
- hxA (xanthine dehydrogenase hxA): acts upstream of or within, IDA PMID:363427; IMP PMID:21419234; IMP PMID:5680610 | involved in, IEA
- uaY: acts upstream of or within, IMP PMID:5680610; IMP PMID:5832832
- uaZ: involved in, IBA | acts upstream of or within, IMP PMID:21419234; IMP PMID:5680610; IMP PMID:5680611; IMP PMID:5832832

Further genes annotated to more specific terms (3):
ANIA_06815, ANIA_10903, ANIA_10081

Identifier: GO:0006145
Synonyms: purine base breakdown; purine base catabolic process; purine base catabolism; purine base degradation
Parent terms: is a purine nucleobase metabolic process; is a nucleobase catabolic process; is a purine-containing compound catabolic process
Child terms with annotated genes: adenine catabolic process (1); guanine catabolic process (2); xanthine catabolic process (2)
